Organism: Mus musculus
Source: Rat Genome Database disease ontology annotations
Evidence codes: IAGP association of genotype and phenotype

Genes annotated directly (2):
- Casz1 (castor zinc finger 1): IAGP from MouseDO
- Kcnab2 (potassium voltage-gated channel, shaker-related subfamily, beta member 2): IAGP from MouseDO

Disease: chromosome 1p36 deletion syndrome
A chromosomal deletion syndrome that has material basis in by deletion of the chromosome 1p36 region and is characterized by severe intellectual disability, a small head, deep-set eyes with straight eyebrows, midface hypoplasia, a broad, flat nose, a pointed chin and low-set ears.
Identifier: DOID:0060410
Synonyms: 1p36.33 deletion; 1p36 deletion syndrome; chromosome 1, 1p36 deletion syndrome; chromosome 1p36 deletion syndrome, distal; deletion 1p36; monosomy 1p36
Parent terms: is a chromosomal deletion syndrome
